Disease: Hangover from alcohol
Species: Homo sapiens
Database: DisGeNET, all sources
UMLS: C0393756
Class: Sign or Symptom

Score 0.3 or more (2):
- ALDH2 (aldehyde dehydrogenase 2 family member)
- ADH1B (alcohol dehydrogenase 1B (class I), beta polypeptide)

Score below 0.1, mostly text-mined (14):
- ACHE (acetylcholinesterase (Yt blood group))
- AVP (arginine vasopressin)
- ELK3 (ETS transcription factor ELK3)
- GFER (growth factor, augmenter of liver regeneration)
- GJA1 (gap junction protein alpha 1)
- IL6 (interleukin 6)
- PDE4D (phosphodiesterase 4D)
- SGSH (N-sulfoglucosamine sulfohydrolase)
- UCP2 (uncoupling protein 2)
- SPAG9 (sperm associated antigen 9)
- AKR1A1 (aldo-keto reductase family 1 member A1)
- NCOA6 (nuclear receptor coactivator 6)
- PANK2 (pantothenate kinase 2)
- EBPL (EBP like)
